pancreatic intraductal papillary-mucinous neoplasm
Danio rerio, Alliance of Genome Resources disease annotations

A pancreatic cancer that is characterized as a slow-growing epithelial neoplasm with ductal differentiation that arises from the exocrine pancreas and grows mostly within the pancreatic ducts.

Identifier: DOID:7575
Synonyms: IPMN
Parent terms: is a malignant exocrine pancreas neoplasm
Evidence codes: IEA electronic annotation

Associated genes (3):
- vegfd (vascular endothelial growth factor D): marker via orthology, IEA based on VEGFD (Hsa)
- tp53 (tumor protein p53): implicated via orthology, IEA based on TP53 (Hsa)
- akt1 (AKT serine/threonine kinase 1): implicated via orthology, IEA based on AKT1 (Hsa)
